postsynaptic density membrane
Homo sapiens, SynGO expert annotations, shown on human orthologs

Identifier: GO:0098839
Parent terms: under postsynaptic density
Child terms with annotated genes: anchored component of postsynaptic density membrane (11); extrinsic component of postsynaptic density membrane (11); integral component of postsynaptic density membrane (113)

Genes annotated directly (8):
- ARC (activity regulated cytoskeleton associated protein): (Intact tissue, Cultured neurons, Over-expression, Antibody, Electron Microscopy, Confocal) PMID 17088211
- RGS9 (regulator of G protein signaling 9): (Intact tissue, Antibody, Electron Microscopy) PMID 18094251
- ACTN2 (actinin alpha 2): (Intact tissue, Antibody, Electron Microscopy, Western blot, Biochemical fractionation) PMID 9454847
- ANP32E (acidic nuclear phosphoprotein 32 family member E): (Intact tissue, Antibody, Electron Microscopy) PMID 16420440
- AFDN (afadin, adherens junction formation factor): (Intact tissue, Antibody, Electron Microscopy) PMID 11827984
- TRAPPC4 (trafficking protein particle complex subunit 4): (Intact tissue, Antibody, Electron Microscopy) PMID 11018053
- IQSEC2 (IQ motif and Sec7 domain ArfGEF 2): (Intact tissue, Non-neuronal tissue, Over-expression, Antibody, Electron Microscopy, Confocal, Western blot, Biochemical fractionation, IP + WB/MSMS) PMID 18164504
- PACSIN1 (protein kinase C and casein kinase substrate in neurons 1): (Intact tissue, Antibody, Electron Microscopy) PMID 16617342

Further genes annotated to more specific terms (135):
- NRG1 (neuregulin 1)
- SYNDIG1 (synapse differentiation inducing 1)
- TMEM108 (transmembrane protein 108)
- P2RX4 (purinergic receptor P2X 4)
- PTPRO (protein tyrosine phosphatase receptor type O)
- GRID1 (glutamate ionotropic receptor delta type subunit 1)
- SORCS3 (sortilin related VPS10 domain containing receptor 3)
- ADGRB3 (adhesion G protein-coupled receptor B3)
- RNF10 (ring finger protein 10)
- DRD5 (dopamine receptor D5)
- DLG4 (discs large MAGUK scaffold protein 4)
- CHRM4 (cholinergic receptor muscarinic 4)
- GRIA3 (glutamate ionotropic receptor AMPA type subunit 3)
- NPTN (neuroplastin)
- GRIN2C (glutamate ionotropic receptor NMDA type subunit 2C)
- OLFM1 (olfactomedin 1)
- ERBB4 (erb-b2 receptor tyrosine kinase 4)
- OPRD1 (opioid receptor delta 1)
- LRFN2 (leucine rich repeat and fibronectin type III domain containing 2)
- ADCY1 (adenylate cyclase 1)
- CRHR1 (corticotropin releasing hormone receptor 1)
- SHISA6 (shisa family member 6)
- SEMA4B (semaphorin 4B)
- SLITRK1 (SLIT and NTRK like family member 1)
- LRP1 (LDL receptor related protein 1)
- P2RX2 (purinergic receptor P2X 2)
- CHRNA7 (cholinergic receptor nicotinic alpha 7 subunit)
- NOTCH2 (notch receptor 2)
- ADAM22 (ADAM metallopeptidase domain 22)
- GRIN2D (glutamate ionotropic receptor NMDA type subunit 2D)
- LRRC4C (leucine rich repeat containing 4C)
- GRIK3 (glutamate ionotropic receptor kainate type subunit 3)
- GRIK5 (glutamate ionotropic receptor kainate type subunit 5)
- CACNG2 (calcium voltage-gated channel auxiliary subunit gamma 2)
- LRFN4 (leucine rich repeat and fibronectin type III domain containing 4)
- PDE10A (phosphodiesterase 10A)
- CACNG7 (calcium voltage-gated channel auxiliary subunit gamma 7)
- DCC (DCC netrin 1 receptor)
- CACNG3 (calcium voltage-gated channel auxiliary subunit gamma 3)
- GRID2 (glutamate ionotropic receptor delta type subunit 2)
- DGKI (diacylglycerol kinase iota)
- FGF22 (fibroblast growth factor 22)
- LRRC4 (leucine rich repeat containing 4)
- NOTCH1 (notch receptor 1)
- NETO2 (neuropilin and tolloid like 2)
- RGS7BP (regulator of G protein signaling 7 binding protein)
- CLSTN3 (calsyntenin 3)
- IGSF11 (immunoglobulin superfamily member 11)
- LRRTM4 (leucine rich repeat transmembrane neuronal 4)
- GPR158 (G protein-coupled receptor 158)
- SHISA9 (shisa family member 9)
- NRCAM (neuronal cell adhesion molecule)
- SLC16A7 (solute carrier family 16 member 7)
- SCN8A (sodium voltage-gated channel alpha subunit 8)
- ITGA8 (integrin subunit alpha 8)
- KCNAB2 (potassium voltage-gated channel subfamily A regulatory beta subunit 2)
- NTM (neurotrimin)
- MDGA2 (MAM domain containing glycosylphosphatidylinositol anchor 2)
- LRP8 (LDL receptor related protein 8)
- ADRA2A (adrenoceptor alpha 2A)
- IGSF21 (immunoglobin superfamily member 21)
- CLSTN2 (calsyntenin 2)
- IGSF9 (immunoglobulin superfamily member 9)
- GRIN2A (glutamate ionotropic receptor NMDA type subunit 2A)
- EPHA7 (EPH receptor A7)
- ELFN2 (extracellular leucine rich repeat and fibronectin type III domain containing 2)
- GRIN1 (glutamate ionotropic receptor NMDA type subunit 1)
- NECTIN3 (nectin cell adhesion molecule 3)
- SLITRK5 (SLIT and NTRK like family member 5)
- LRRTM3 (leucine rich repeat transmembrane neuronal 3)
- GRIN3B (glutamate ionotropic receptor NMDA type subunit 3B)
- CSMD2 (CUB and Sushi multiple domains 2)
- ADRA2C (adrenoceptor alpha 2C)
- DGKB (diacylglycerol kinase beta)
- GRIA2 (glutamate ionotropic receptor AMPA type subunit 2)
- ABHD17A (abhydrolase domain containing 17A, depalmitoylase)
- GRIN3A (glutamate ionotropic receptor NMDA type subunit 3A)
- IL1RAPL1 (interleukin 1 receptor accessory protein like 1)
- CHRM3 (cholinergic receptor muscarinic 3)
- ABHD17B (abhydrolase domain containing 17B, depalmitoylase)
- DLG2 (discs large MAGUK scaffold protein 2)
- ELFN1 (extracellular leucine rich repeat and fibronectin type III domain containing 1)
- OLFM2 (olfactomedin 2)
- LZTS1 (leucine zipper tumor suppressor 1)
- MDGA1 (MAM domain containing glycosylphosphatidylinositol anchor 1)
- SLITRK3 (SLIT and NTRK like family member 3)
- NSG2 (neuronal vesicle trafficking associated 2)
- GSG1L (GSG1 like)
- PTPRT (protein tyrosine phosphatase receptor type T)
- AKAP9 (A-kinase anchoring protein 9)
- SCRIB (scribble planar cell polarity protein)
- VDAC1 (voltage dependent anion channel 1)
- PTPRF (protein tyrosine phosphatase receptor type F)
- LRRC7 (leucine rich repeat containing 7)
- RYK (receptor like tyrosine kinase)
- SLC30A1 (solute carrier family 30 member 1)
- PTPRZ1 (protein tyrosine phosphatase receptor type Z1)
- CACNG4 (calcium voltage-gated channel auxiliary subunit gamma 4)
- KCNH1 (potassium voltage-gated channel subfamily H member 1)
- GRM1 (glutamate metabotropic receptor 1)
- DRD3 (dopamine receptor D3)
- SEMA4F (ssemaphorin 4F)
- LRFN1 (leucine rich repeat and fibronectin type III domain containing 1)
- ASIC1 (acid sensing ion channel subunit 1)
- LRFN5 (leucine rich repeat and fibronectin type III domain containing 5)
- CELSR3 (cadherin EGF LAG seven-pass G-type receptor 3)
- LRRTM2 (leucine rich repeat transmembrane neuronal 2)
- RTN4 (reticulon 4)
- EFNB2 (ephrin B2)
- TMEM240 (transmembrane protein 240)
- CNKSR2 (connector enhancer of kinase suppressor of Ras 2)
- PLPPR4 (phospholipid phosphatase related 4)
- CNIH2 (cornichon family AMPA receptor auxiliary protein 2)
- LRRC4B (leucine rich repeat containing 4B)
- PRRT1 (proline rich transmembrane protein 1)
- CHRM1 (cholinergic receptor muscarinic 1)
- MPP2 (MAGUK p55 scaffold protein 2)
- GRIA1 (glutamate ionotropic receptor AMPA type subunit 1)
- LRFN3 (leucine rich repeat and fibronectin type III domain containing 3)
- NEO1 (neogenin 1)
- STX1A (syntaxin 1A)
- CLSTN1 (calsyntenin 1)
- GRIA4 (glutamate ionotropic receptor AMPA type subunit 4)
- TIAM1 (TIAM Rac1 associated GEF 1)
- NLGN4X (neuroligin 4 X-linked)
- KCNT1 (potassium sodium-activated channel subfamily T member 1)
- GRIN2B (glutamate ionotropic receptor NMDA type subunit 2B)
- EFNB3 (ephrin B3)
- ASIC2 (acid sensing ion channel subunit 2)
- ROBO2 (roundabout guidance receptor 2)
- VANGL2 (VANGL planar cell polarity protein 2)
- SEMA4C (semaphorin 4C)
- CACNG8 (calcium voltage-gated channel auxiliary subunit gamma 8)
- ATP2B2 (ATPase plasma membrane Ca2+ transporting 2)
- NETO1 (neuropilin and tolloid like 1)
